MP_INCREASED_SENSITIVITY_TO_SKIN_IRRADIATION
Mus musculus, MSigDB 2026.2.Mm, Mammalian Phenotype Ontology

increased incidence of aberrant or damaged cells due to irradiation induced genotoxic damage

Exact source: MP:0001203

Members (9):
Gadd45a, E2f1, Ercc8, Hmgn1, Polh, Xpc, Ddb2, Casp14, Lgals7
